IGSF8
Homo sapiens, Enrichr library BioPlex 2017

Set type: proteins that physically interact with the named protein or belong to its complex
Resource: http://bioplex.hms.harvard.edu/

Genes (16):
CDC50B, DNAH14, MBLAC2, GDPD5, DNAJC14, CD9, HBA2, RFX3, OCLN, CD19, FASTKD4, MMRN1, TMX4, DAGLB, TMX1, EFNB3
